cellular response to heat
Saccharomyces cerevisiae S288C, Gene Ontology annotations

Any process that results in a change in state or activity of a cell (in terms of movement, secretion, enzyme production, gene expression, etc.) as a result of a heat stimulus, a temperature stimulus above the optimal temperature for that organism.

Identifier: GO:0034605
Synonyms: cellular response to heat stress
Parent terms: is a response to heat; is a cellular response to stress
Child terms with annotated genes: mRNA export from nucleus in response to heat stress (9); cellular heat acclimation (2)
Aspect: biological process
Evidence codes: IBA biological aspect of ancestor; IDA direct assay; IEA electronic annotation; IEP expression pattern; IGI genetic interaction; IMP mutant phenotype

Genes annotated directly (54):
- AIM25 (Aim25p): involved in, IGI with TOR1 PMID:27922823
- APJ1 (Apj1p): involved in, IBA
- ARL1 (Arf family GTPase ARL1): involved in, IMP PMID:27462928; IMP (part of cellular response to nitrogen starvation) PMID:27462928
- BUR6 (negative cofactor 2 transcription regulator complex subunit BUR6): involved in, IMP PMID:18048413
- DDR2 (Ddr2p): involved in, IEP PMID:9473471
- DEP1 (Rpd3L histone deacetylase complex subunit DEP1): involved in, IMP PMID:20398213
- GAL11 (Gal11p): involved in, IMP PMID:23447536
- HSC82 (Hsp90 family chaperone HSC82): involved in, IMP PMID:2674684; IBA
- HSF1 (stress-responsive transcription factor HSF1): involved in, IMP PMID:9296388
- HSP104 (chaperone ATPase HSP104): involved in, IDA PMID:24291094; IEA
- HSP12 (lipid-binding protein HSP12): involved in, IMP PMID:20797624
- HSP26 (chaperone protein HSP26): involved in, IDA PMID:10581247
- HSP78 (chaperone ATPase HSP78): involved in, IMP PMID:7628444; IGI with HSP104 PMID:8830768; IMP PMID:8830768; IBA; 1 more
- HSP82 (Hsp90 family chaperone HSP82): involved in, IBA
- HUL5 (ubiquitin-ubiquitin ligase HUL5): involved in, IMP PMID:25344756
- IGO2 (phosphatase regulator): involved in, IGI with IGO1 PMID:23861665
- MED4 (Med4p): involved in, IDA PMID:23447536
- MSN1 (Msn1p): involved in, IMP PMID:10409737
- MSN2 (stress-responsive transcriptional activator MSN2): involved in, IMP PMID:11102521; IGI with MSN4 PMID:20398213; IMP PMID:8650168
- MSN4 (stress-responsive transcriptional activator MSN4): involved in, IGI with MSN2 PMID:10652100; IGI with MSN2 PMID:11102521; IMP PMID:11102521; IGI with MSN2 PMID:20398213; 1 more
- NCB2 (negative cofactor 2 transcription regulator complex subunit NCB2): involved in, IMP PMID:18048413
- NMA111 (Nma111p): involved in, IMP PMID:18946088
- NUP133 (Nup133p): involved in, IMP PMID:12730220
- PGD1 (Pgd1p): involved in, IDA PMID:23447536
- PHO23 (Pho23p): involved in, IMP PMID:20398213
- PSR1 (phosphatase): involved in, IGI with PSR2 PMID:12090248; IEA
- PSR2 (putative phosphatase): involved in, IGI with PSR1 PMID:12090248; IEA
- RIM15 (protein kinase RIM15): involved in, IMP PMID:23861665
- RLM1 (Rlm1p): involved in, IMP PMID:20398213
- RPD3 (histone deacetylase RPD3): involved in, IMP PMID:20398213
- RSP5 (NEDD4 family E3 ubiquitin-protein ligase): involved in, IMP PMID:24962567; IMP PMID:25344756
- SAP30 (Sap30p): involved in, IMP PMID:20398213
- SDS3 (Sds3p): involved in, IMP PMID:20398213
- SIN3 (transcriptional regulator SIN3): involved in, IMP PMID:20398213
- SIN4 (Sin4p): involved in, IGI with GAL11 PMID:23447536; IMP PMID:23447536
- SIS1 (type II HSP40 co-chaperone SIS1): involved in, IMP PMID:33293525
- SRB4 (Srb4p): involved in, IDA PMID:23447536
- SRB5 (Srb5p): involved in, IDA PMID:23447536
- SSA1 (Hsp70 family ATPase SSA1): involved in, IDA PMID:24291094
- SSN8 (cyclin-dependent protein serine/threonine kinase regulator SSN8): involved in, IDA PMID:23447536
- SWI4 (SBF complex DNA-binding subunit SWI4): involved in, IMP PMID:20641022
- SWI6 (transcriptional regulator SWI6): involved in, IMP PMID:20641022
- TOR1 (phosphatidylinositol kinase-related protein kinase TOR1): involved in, IGI with AIM25 PMID:27922823
- TPS1 (alpha,alpha-trehalose-phosphate synthase (UDP-forming) TPS1): involved in, IBA
- TSA1 (thioredoxin peroxidase TSA1): involved in, IDA PMID:15163410; IMP (causally upstream of protein stabilization; regulates obsolete unfolded protein binding) PMID:15163410; IEA
- TSA2 (thioredoxin peroxidase TSA2): involved in, IDA PMID:15163410; IEA
- TTI2 (Tti2p): involved in, IMP PMID:27172216
- UBC4 (E2 ubiquitin-conjugating protein UBC4): involved in, IDA PMID:10848595
- UME1 (Ume1p): involved in, IMP PMID:20398213
- VHS2 (Vhs2p): involved in, IGI with MLF3 PMID:16816427
- WHI2 (Whi2p): involved in, IMP PMID:12090248
- XBP1 (Xbp1p): involved in, IMP PMID:10611226
- YDJ1 (type I HSP40 co-chaperone YDJ1): involved in, IMP PMID:25344756; IBA
- YPT6 (Rab family GTPase YPT6): involved in, IMP PMID:27462928; IMP (part of cellular response to nitrogen starvation) PMID:27462928

Further genes annotated to more specific terms (8):
ASM4, NUP100, NUP120, NUP188, NUP2, NUP42, NUP60, NUP84
